GO term: NADPH oxidase complex
Species: Danio rerio
Database: Gene Ontology annotations
Description: A enzyme complex of which the core is a heterodimer composed of a light (alpha) and heavy (beta) chain, and requires the cytosolic regulatory subunits at least NCF1/p47-phox, NCF2/p67-phox, NCF4/p40-phox and the small GTPase RAC1 or RAC2 for activity. Functions in superoxide generation by the NADPH-dependent reduction of O2.
Identifier: GO:0043020
Parent terms: is a plasma membrane protein complex; is a oxidoreductase complex
Aspect: cellular component
Evidence codes: IBA biological aspect of ancestor; IEA electronic annotation

Genes annotated directly (2):
- ncf4 (neutrophil cytosolic factor 4): part of, IEA; IBA
- nox5 (NADPH oxidase, EF-hand calcium binding domain 5): part of, IBA
